FIBCD1 (Homo sapiens): relations recorded in MSigDB transcription factor motif sets

FIBCD1 has its expression controlled by CRX; EN1; IRF7; LEF1; MAFG; MAZ; MIF; PITX2; RFX1; SP1; TAL1; TCF4.